cysteine transmembrane transport (GO:1903712)
Homo sapiens, miEAA, GO Annotations indirect mature

microRNAs (10):
hsa-miR-484 hsa-miR-4726-3p hsa-miR-26b-5p hsa-miR-361-3p hsa-miR-2355-5p hsa-miR-6802-3p hsa-miR-6887-3p hsa-miR-124-3p hsa-miR-769-3p hsa-miR-6879-3p
